translation repressor complex
Macaca mulatta, Gene Ontology annotations

A protein complex which is capable of translation repressor activity.

Identifier: GO:1903502
Parent terms: is a protein-containing complex
Aspect: cellular component
Evidence codes: IEA electronic annotation

Genes annotated directly (3):
- CYFIP1 (cytoplasmic FMR1 interacting protein 1): part of, IEA
- EIF4E (eukaryotic translation initiation factor 4E): part of, IEA
- FMR1 (Fragile X messenger ribonucleoprotein 1): part of, IEA
